# Vitamin B5 (pantothenate) metabolism

Organism: Homo sapiens
Source: Harmonizome dataset Reactome Pathways
Set type: pathway
Association: protein-pathway associations from curated pathways
Measurement: association by literature curation

Genes (12):
PANK4 PPCS PPCDC FASN PDZD11 SLC25A16 PANK1 SLC5A6 PANK2 PANK3 AASDHPPT COASY

Link: http://www.reactome.org/PathwayBrowser/#/R-HSA-199220
